Organism: Homo sapiens
Source: Harmonizome dataset CCLE Cell Line Proteomics
Set type: cell line
Association: gene-cell line associations by differential expression of genes across cell lines
Measurement: protein expression by mass spectrometry

Genes (320):
KRT20, RPS4Y1, HBD, KHK, ZDHHC18, BACC1, STXBP2, SNAPC2, ZBTB10, DDHD1, RPL38, AGR3, PHC3, ZNF593, TUFT1, SPINT1, ITM2B, NAPRT, PPHLN1, RPS23, DUT, CEP83, ARID3B, LEF1, SKP2,
EIPR1, KHDC4, COMMD3-BMI1, SLC4A2, ZNF655, TXNDC15, ITGB6, HSH2D, YY1AP1, CDC42EP3, TMC4, CYCS, TOX4, PPIC, HIKESHI, CCNA2, TRAPPC2, PALM3, FUBP1, IARS1, SNRNP27, ZNF219, LYAR, GPX2, ARPIN,
STK4, PPM1L, AGFG1, HID1, KBTBD4, RAD51, ADGRF1, SERF2, WAC, HBG1, CARD16, ISOC2, FCSK, LRCH4, BIN3, SCN11A, GTPBP8, NRIP1, DOK3, TRIR, MAPRE3, STAU1, MAP4, MZB1, SGPP1,
AMACR, PLBD2, FARSB, SEC23A, MAP2, LRIG2, EFNB2, APOE, ANO1, PIGT, OSBPL3, MBD6, HACL1, CHMP4A, PLXNB1, SS18L1, VPS45, PNKD, CXADR, SLF2, EIF1, EML2, ECE2, ZC3H13, WDR1,
DMAC2L, N4BP2L2, SLC25A5, CHD1L, RAP2C, CENPQ, CPSF3, LIMCH1, ERGIC3, PUS7, LMAN1, PUDP, KLF10, TTC9, TAF5L, KTN1, ALDH5A1, CEP162, SLC25A15, PBDC1, SOD2, NUDT15, IGHMBP2, ARMC10, YDJC,
TMEM263, WDCP, CLPX, HMBS, NOCT, MCAM, DNM1, PZP, OIP5, ALKBH3, KHSRP, KMO, MBTPS2, S100A14, SLITRK6, NOA1, MINDY2, PPP2R3C, RAB5IF, PHB1, USP54, CHML, BAIAP2L1, LBR, EXTL2,
PCGF1, PARS2, PRKCQ, CCDC12, TMEM147, MAP3K3, CPSF2, OCLN, GTF3A, XRN1, MIER3, PICK1, MED9, RNASET2, TRUB1, STAG1, CTAGE15, ANAPC11, ANXA6, ZW10, STK24, NHERF1, MATR3, G3BP2, AP1G1,
LCORL, OCIAD1, PLS1, CPNE5, PPP6C, LAMC2, RAD9A, UFC1, TPPP, PTPN1, GBP4, MAPK9, KRT35, CREG1, ACYP1, GLUL, LCN2, MRPL45, ACE, PDCD5, LMO7, C2CD3, PDE3B, FLOT1, F11R,
RARS1, PARVA, SLC61A1, CTNNB1, POLM, RPRD2, CDV3, CC2D1A, ARPC2, FANCD2, INAVA, FAM174A, CRYZL1, PPP2R2D, PSMC5, COX7A2L, ANKRD39, ANKRD54, MAP3K4, SENP5, CEACAM5, RBM28, KLC2, TMEM63B, IGF2BP1,
SUMO2, ALG14, HNRNPUL1, CST3, RBM26, MTX1, NCOR2, POF1B, ZER1, ATAD3C, CDK9, LYN, PTEN, GTF3C5, RB1CC1, LRP2, SUB1, POLR1B, WEE1, MTHFD2, ULBP1, OCRL, MYC, EXOC6, MRPL28,
MREG, CRYZ, PTGR3, HUS1, CDC123, GSPT2, CYB5R4, ERBB3, RFX7, NARS1, BET1L, CRYM, CEP44, RCOR1, SEC16A, TPBG, RPS11, UBE2V2, RAB39B, RANBP3, PIAS3, LZIC, E4F1, PWP2, CENPH,
TAF4, NEK3, ANAPC4, CBX6, PEX19, CASP8AP2, ASH2L, TSPAN31, FGD4, RBMX, TPT1, HSD17B12, COASY, MKRN2, IFT70A, JUP, TAFAZZIN, ITGB1, SUPT4H1, PPP1R13B, OFD1, APOO, EIF3H, ITIH4, SEMA3B,
SRP9, IDH3A, DLG1, MACROH2A2, FAM91A1, CASP9, SMNDC1, CCNB1, RACGAP1, ASF1B, TMEM51, KIF21B, SRP14, MITF, TIMM10B, SNX6, ATF7IP, MARCKSL1, C8orf33, CNBP

Gene set: U118MG_CENTRAL_NERVOUS_SYSTEM
Astrocytoma cell line (Cancer Cell Line Encyclopedia)
Link: https://depmap.org/portal/cell_line/U118MG_CENTRAL_NERVOUS_SYSTEM
